Set: Fetal Development-L2-Spleen-Erythroblasts
Species: Homo sapiens
Database: Enrichr library Azimuth 2023
Set type: marker genes of a cell type
Resource: https://azimuth.hubmapconsortium.org/

Genes (9):
AKT3, COL1A1, COL6A2, AHSP, ELMO1, HBA2, COL3A1, HBG1, HBG2
